Organism: Xenopus tropicalis
Source: Gene Ontology annotations
Aspect: biological process
Evidence codes: ISS sequence or structural similarity

Genes annotated directly (1):
- tfap2b (transcription factor AP-2 beta): acts upstream of or within, ISS

GO term: forelimb morphogenesis
The process in which the anatomical structures of the forelimb are generated and organized. The forelimbs are the front limbs of an animal, e.g. the arms of a human.
Identifier: GO:0035136
Parent terms: is a limb morphogenesis
